Organism: Homo sapiens
Source: GenCC gene-disease validity submissions

Genes (1):
- KRT4 (keratin 4): moderate (autosomal dominant, Ambry Genetics); strong (autosomal dominant, Labcorp Genetics (formerly Invitae)) PMID:7493030 PMID:10652003; strong (autosomal dominant, PanelApp Australia) PMID:7493030 PMID:10652003

Disease: white sponge nevus 1
Identifier: MONDO:0008676
